Organism: Homo sapiens
Source: ChEA3 tissue library, upper GI
Content: genes co-expressed with the factor in samples of this tissue

Co-expressed genes (300):
KLRG2 RP11-1166P10.1 BNC1 AC006486.9 TBL1Y GALNT14 PLS3 SERPINB5 ZNF837 RASSF10 AC005336.4 COL17A1 TNS4 SACK1H GJA3 CDH3 GP1BA FOXN1 AEN EIF4G1 HOXD13 ENO1 CD109 RHOD UBQLN1
WNT3A GPC1 PKM FERMT1 RP11-262H14.5 PPAN-P2RY11 KLK14 IRAK1 EXOSC3P1 CAPN1 UCN2 NLRP10 EIF5A YWHAG HMX1 IQCJ-SCHIP1 POTEF NSUN2 ULBP3 IFFO2 SSU72L2 TTLL12 VAX2 MTSS2 GAPDH
CCT5 AL021546.6 AHCY RP11-989E6.13 MATN3 SSU72L5 WNT7B FGFBP1 PKP1 ALDOA UBQLN4P1 SLC7A5 FIBCD1 RANGAP1 CCT6A TPD52L2 XPOT ACTBP1 EIF3B KRT9 FSCN1 MCM7 TSSK5P KRT8P18 RP11-244F12.1
ANXA2P1 ITGA6 SCD CTA-313A17.3 FASN FAM53A RP11-146E13.5 HOXD11 SLC3A2 RP11-61N20.3 ACTBP2 TSSK6 KRT74 YBX1P2 EIF4H POM121 KRT5 KCNJ5-AS1 HMGA1P1 RPS6KA4 ANXA8 XRCC6P2 NACC1 PRPS1P2 KLK6
MYBBP1A ESPL1 TKT PDIA3 SPANXC KRT8P14 TIGD3 TEX19 ACTBP8 DDX21 CCDC71 WNT6 AMTN SNRPFP1 NRG1 TBC1D2 HNRNPA3P12 YWHAZP4 PRNP ARHGAP23 HSPD1 PLEC NUP188 MROH6 SSTR5
NEK2P4 ATP2A2 LMNA C1QL4 GOT2 NOP2 YWHAZP2 YBX1 CGB5 MYBL2 PCNPP1 ALG1L6P EGFR GAPDHP21 NUCLEOLIN HDGF G6PD CCT5P2 ADORA2B SPHK1 SLC9A3P2 GJB3 CS MYOF EVPLL
VAV2 RP11-447H19.1 CGB8 NECAB2 TFRC XRCC6P5 PADI3 YWHAZ SLC7A8 NSMF PYGL SENP3-EIF4A1 LAMB3 AC090945.1 GSR INHA SLC7A1 RP11-630I5.1 TLX1 NOLC1 JUP HSPD1P5 EYA2 CD44 LHX3
ACTG1P19 KRT17P3 GARS1 ARTN LDHA TUBB2BP1 UGT1A3 SFN FOXM1 KRT8P13 UBE2SP1 ACTB RP11-500M8.7 HOXC10 GART RP11-343C2.11 EIF4A1 RP11-598P20.3 ALX4 PAX7 JAG1 POTEKP SNX5P1 CSE1L CTD-2135J3.4
PSME2P2 LMNB1 SLC1A5 EIF4G2 UTP4 CAV1 UGT1A2P RP11-815J4.7 PFN1 SAPCD2 SRP9P1 PKMP5 GEMIN8P4 CELSR2 MDFI CCT3 EMX1 KREMEN2 EEF1A1P16 SH2D2A KRT8P7 GAPDHP38 EIF4A1P10 RP11-603B24.2 NUP210
VOPP1 LAD1 HMGA1 HOXC13 ELF4 EIF4A1P7 PSPHP1 FAM201B GAPDHP65 RP11-540B6.2 PXN AJUBA ACTG1P15 ANXA2P3 CHCHD2P8 CTC-512J14.7 MARS1 ACTG1P11 ACTG1P2 RCC2 RP11-193H5.2 MYH9 PKDREJ ITGB4 IARS2
HNRNPA1P8 BNIP3P11 RPN2 MMP14 TNFRSF12A ACTL8 GNRHR2P1 RANP6 XRCC6 NKX1-2 CDC25B RP11-390G14.1 SCDP1 PLK1 KLK9 PFKP PSAT1 ANKRD52 KRT8P48 HSPE1P3 SPANXA1 SPANXA2 XPO6 RP5-961K14.1 RPL9P29
HOXC9 TP63 MYO1E MTX1LP RP11-280O24.3 OR2AG2 RP11-571M6.15 CRYBB2 DLST APH1A TPM4 NECTIN1 SF3B3 RP11-274B21.4 SLC25A5P5 GAPDHP58 TGFA PAK6 ZNF768 RP11-488L18.1 EIF3C TP53TG5 OAS3 RP11-216L13.21 HK2P1

Transcription factor: IRX4 (iroquois homeobox 4)
